Organism: Mus musculus
Source: miEAA, miRPathDB GO Biological process mature

microRNAs (2):
mmu-miR-16-5p, mmu-miR-878-3p

microRNA set: Golgi vesicle transport
